Epithelial cell, Mammary epithelium
Homo sapiens, CellMarker 2.0

Cell Ontology: CL:0000066
Papers: Isolation, immortalization, and characterization of a human breast epithelial cell line with stem cell properties. Genes & development 2002 (PMID 11914275) | Estrogen receptor beta exerts growth-inhibitory effects on human mammary epithelial cells. Breast cancer research and treatment 2009 (PMID 19434490) | Comparison of methods for the isolation of human breast epithelial and myoepithelial cells. Frontiers in cell and developmental biology 2015 (PMID 26052514)
Tissue: Mammary epithelium
Condition: normal

Marker genes (5):
- KRT19 (keratin 19): reported as K19; experiment (PMID 26052514)
- Cytokeratin-8: experiment (PMID 19434490)
- FLOT2 (flotillin 2): reported as ESA; experiment (PMID 11914275)
- MUC1 (mucin 1, cell surface associated): reported as CD227; experiment (PMID 26052514)
- MUC: experiment (PMID 11914275)
